# viral budding via host ESCRT complex

Organism: Macaca mulatta
Source: Gene Ontology annotations
Aspect: biological process
Evidence codes: IEA electronic annotation

Viral budding which uses a host ESCRT protein complex, or complexes, to mediate the budding process.

Genes annotated directly: involved in, IEA (22):
A0A1D5QK65, A0A5F8A6J7, CHMP1B, CHMP2A, CHMP2B, CHMP3, CHMP4A, CHMP4B, CHMP4C, CHMP5, CHMP6, CHMP7, PDCD6IP, SNTB2, TM9SF1, TSG101, VPS28, VPS37A, VPS37B, VPS37C, VPS4A, VPS4B

Identifier: GO:0039702
Parent terms: is a viral budding
